Set: SBK2 IDG kinase ARCHS4 coexpression
Species: Homo sapiens
Database: Enrichr library ARCHS4 IDG Coexp
Set type: genes whose expression correlates most with the named gene across public RNA-seq samples
Resource: http://amp.pharm.mssm.edu/archs4

Genes (299):
IQCF4P, TCP10L, AC130709.1, GOLGA6D, SPATA31F1, SETP20, TSSK3, TTLL6, C2orf78, ANKRD53, GOLGA6L6, KRT9, LMNTD2, C1orf94, TEKT5, RP11-384K6.6, CH507-42P11.2, GOLGA8G, GOLGA6L7, GARIN5B, TRAJ44, TSSK5P, DRICH1, NSUN4, GOLGA8K,
MTND5P26, EVX1, CCDC54, GTF2IP12, RP1-302G2.5, SPANXN2, AGAP13P, RP13-254B10.1, SOX30, TRAV8-2, GOLGA8O, CCDC196, KIF2B, TSSK1B, SLFNL1, SPATA31A1, RNF148, BOD1L2, RP11-147L13.7, PRSS37, FUNDC2P2, NDUFA8P1, PGK2, LRRC74A, DNAJB8,
CCDC188, TBC1D3B, U51561.1, TMEM191B, STPG3, TMEM235, BPIFA3, CLPB, HOMER2P1, OR11K1P, CRISP2, RP11-49K24.9, ACTL7A, SPATA31D5P, CTD-2008P7.6, RP11-727F15.14, RP11-266L9.3, ZNF513, GARIN4, LRTM3, RP11-142L4.3, FAM153A, INPP5K, RP11-249L12.1, CTD-2561J22.1,
SPATA31C2, CTB-134H23.2, TPD52L3, HLA-F, CYP4F22, NUPR2, SPATA31C1, ZSWIM9, TTLL10, SORBS3, CCDC9, TSKS, PROCA1, RP4-675G8.3, CDK2AP2P2, GTSF1L, FAM238B, OR2H1, MEX3B, OR7E101P, RNF133, TMCO5B, RP11-578F21.4, CCDC136, COX8C,
RP11-404K5.2, KRTAP16-1, C20orf173, TSSK6, GOLGA6L3P, CCDC187, TNP1, ZNF815P, SPATA31D4, SPEM2, SLC25A3P1, VN1R32P, UBE2U, DCAF1, MARCHF10, GOLGA2P6, RP11-1379J22.7, NPIPB4, SPATA3, SPEM1, RP11-457D20.2, SPATA31E1, GOLGA6L2, CCDC63, AC079355.1,
ANO7L1, NT5DC4, C11orf42, RP11-526D8.7, TNP2, LELP1, CIMAP1D, RP11-98J23.1, AL121578.7, ELOA2, GOLGA8F, ZC3H10, HDAC11, KRT72, TMEM191C, RP11-402G3.5, PPP1R2C, SPZ1, GOLGA6L17P, C10orf120, PLEKHG7, CTA-246H3.8, PRM1, TBC1D3P2, TMEM191A,
CAPZA3, DND1P1, ALMS1P1, PRM3, EIF4BP8, H1-7, ZDHHC19, MYOD1, GOLGA6C, SMKR1, HCN4, GARIN1A, C22orf46P, MYH7B, SRRM5, TSSK2, GOLGA6L5P, RP11-403F21.4, SLC35G5, GARIN2, TBC1D28, TCP11, CHRND, AC005077.14, TBC1D26,
FAM187B, RGS22, DPY19L2P3, RTL3, RP11-277I20.3, RP11-1023L17.2, OXCT2, ETNK2, DUSP5P1, TMCO5A, TRIM17, AC009963.6, CALR3, CFAP144P1, CDK11A, CCDC185, GOLGA6L4, UBQLN3, TEX56P, SPACA4, GOLGA6B, TPTE, RP4-816N1.8, GOLGA6L22, GIGYF2,
ODF1, C16orf82, RP5-860F19.8, CABS1, AXDND1, RP11-385D13.1, RAD21L1, PCSK4, EVX2, RP11-486O13.5, DUSP21, RP11-114H24.2, FNDC8, RP11-798K23.3, TPPP2, PHF2P2, SH3GL3, C16orf78, CBY2, UBQLNL, FAM194C, RP11-613H2.1, PRR30, ACSBG2, RP11-160C18.2,
GARIN1B, RP11-91K8.4, FSCB, RP11-848G14.5, RP11-294C11.11, TBC1D3P1, CYP11B1, TBATA, AP2A1, TRIM42, C20orf141, TBC1D3G, MTRNR2L11, UBL4B, RP11-483E23.2, SMCP, GARIN3, H1-9P, RP11-822E23.6, RP11-566K19.5, CLK2P1, RPL23AP90, AKR1C6P, MS4A14, CICP24,
RP11-24M17.5, GTF2IP20, ACTL7B, SPATA31F2P, AKAP1, ACKR5, SPATC1, C10orf62, RP11-244K5.6, SLC6A10P, RP11-321E2.2, HSPA1L, MROH5, ANKRD30BP3, RP11-104H15.12, RNF151, TEX55, TEX38, GOLGA8T, TMPRSS4, GOLGA6L10, SPPL2C, C21orf140, ZMYND15, TTLL8,
PRM2, SPATA32, RP11-100G15.12, HOMER2P2, FBXO39, DNAJC4, TBC1D29P, MYOG, GARIN6, C3orf22, TXNDC2, ACTRT2, TEX44, AC004987.9, ADAM6, RP11-1217F2.9, SPATA31A5, CST13P, ODF2, REXO1L12P, SUMO1P1, HSFY2, CDK4P1, SEPTIN4
